PS(18:1(9Z)/18:3(9Z,12Z,15Z))
Homo sapiens, Harmonizome dataset HMDB Metabolites of Enzymes

Link: http://www.hmdb.ca/metabolites/HMDB12392
Set type: metabolite
Association: protein-metabolite associations by manual literature curation
Measurement: association by literature curation

Genes (39):
ANXA9, ATP8A1, ATRX, CAVIN2, CAVIN3, CPNE1, CPNE6, CXCL16, DGKA, DGKB, DGKD, DGKG, FNBP1, FNBP1L, INPPL1, JMJD6, MFGE8, MOGAT2, PIK3C2A, PISD, PLA1A, PLA2G10, PLCD3, PLSCR1, PLSCR2,
PLSCR3, PLSCR4, PLSCR5, PRKCA, PTDSS1, PTDSS2, SCARB1, SCIN, SERINC1, SERINC4, SERINC5, SMPD3, SMPD4, TRIP10
